Organism: Pseudomonas aeruginosa PAO1
Source: Gene Ontology annotations
Aspect: cellular component
Evidence codes: IEA electronic annotation

Genes annotated directly (1):
- glcD: part of, IEA

GO term: glycolate oxidase complex
An enzyme complex that catalyzes the oxidation of 2-hydroxy acid to form 2-oxo acid and H2O2. The enzyme is a flavoprotein (FMN).
Identifier: GO:0009339
Parent terms: is a oxidoreductase complex; part of cytoplasm
